# TUT1

Organism: Homo sapiens
Source: Enrichr library BioPlex 2017
Set type: proteins that physically interact with the named protein or belong to its complex
Resource: http://bioplex.hms.harvard.edu/

Genes (13):
- CENATAC (centrosomal AT-AC splicing factor)
- FGL1 (fibrinogen like 1)
- LSM5 (LSM5 homolog, U6 small nuclear RNA and mRNA degradation associated)
- LSM6 (LSM6 homolog, U6 small nuclear RNA and mRNA degradation associated)
- PRPF3 (pre-mRNA processing factor 3)
- PRPF31 (pre-mRNA processing factor 31)
- PRPF4 (pre-mRNA splicing tri-snRNP complex factor PRPF4)
- SART3 (spliceosome associated factor 3, U4/U6 recycling protein)
- SNRPE (small nuclear ribonucleoprotein polypeptide E)
- SNRPF (small nuclear ribonucleoprotein polypeptide F)
- SNRPG (small nuclear ribonucleoprotein polypeptide G)
- SNRPN (small nuclear ribonucleoprotein polypeptide N)
- YTHDF1 (YTH N6-methyladenosine RNA binding protein F1)
